# B4GALT2

Organism: Homo sapiens
Source: miEAA, miRTarBase mature

microRNAs (13):
- hsa-miR-6891-5p
- hsa-miR-92a-3p
- hsa-miR-519d-5p
- hsa-miR-380-5p
- hsa-miR-221-3p
- hsa-miR-563
- hsa-miR-583
- hsa-miR-6895-5p
- hsa-miR-4779
- hsa-miR-3145-5p
- hsa-miR-20a-5p
- hsa-miR-3173-3p
- hsa-miR-296-3p
